Phenotype: endolysosome
Species: Drosophila melanogaster
Database: FlyBase phenotype annotations (phenotypic class, or the anatomical structure affected)

Genes whose perturbation gives this phenotype (1):
- CenG1A (Centaurin gamma 1A): CenG1A<Δ9> (larval stage) PMID:37470098
